Reelin signaling pathway
Homo sapiens, Harmonizome dataset PID Pathways

Reelin signaling pathway regulates neuronal positioning and may also play a role in synaptic plasticity. The reelin gene appears to be downregulated in the schizophrenic brains but the link between the reelin pathway and the disease remains to be established. (Pathway Ontology, PW_0000388)

Link: http://public.ndexbio.org/#/network/054f432f-6195-11e5-8ac5-06603eb7f303
Set type: pathway
Association: protein-pathway associations from curated pathways
Measurement: association by literature curation

Genes (29):
AKT1 ARHGEF2 CBL CDK5 CDK5R1 CRKL DAB1 FYN GRIN2A GRIN2B GSK3B ITGA3 ITGB1 LRP8 LRPAP1 MAP1B MAP2K7 MAP3K11 MAPK8 MAPK8IP1 MAPT NCK2 PAFAH1B1 PIK3CA PIK3R1
RAP1A RAPGEF1 RELN VLDLR
